Organism: Homo sapiens
Source: Enrichr library Virus-Host PPI P-HIPSTer 2020
Set type: human proteins that interact, or are predicted to interact, with a virus or viral protein
Resource: http://phipster.org/

Genes (13):
BAG3, CDK2, GRB2, SFN, SRC, STAT1, STAT3, YWHAB, YWHAE, YWHAG, YWHAH, YWHAQ, YWHAZ

Gene set: Human papillomavirus 9 early protein (gene: E6)
